Organism: Homo sapiens
Source: Harmonizome dataset HMDB Metabolites of Enzymes
Set type: metabolite
Association: protein-metabolite associations by manual literature curation
Measurement: association by literature curation

Genes (13):
- MT1M (metallothionein 1M)
- MT1E (metallothionein 1E)
- MT1B (metallothionein 1B)
- MT1A (metallothionein 1A)
- MT1F (metallothionein 1F)
- CHSY3 (chondroitin sulfate synthase 3)
- MT1G (metallothionein 1G)
- MT1L (metallothionein 1L (pseudogene))
- CHSY1 (chondroitin sulfate synthase 1)
- CNDP1 (carnosine dipeptidase 1)
- MT1H (metallothionein 1H)
- MT1X (metallothionein 1X)
- FHIT (fragile histidine triad diadenosine triphosphatase)

Gene set: Cadmium
A zinc group element atom that has formula Cd. (Chemical Entities of Biological Interest Ontology, CHEBI_22977)
Link: http://www.hmdb.ca/metabolites/HMDB03638
